glial cell differentiation
Sus scrofa, Gene Ontology annotations

The process in which a relatively unspecialized cell acquires the specialized features of a glial cell.

Identifier: GO:0010001
Synonyms: glia cell differentiation; neuroglia differentiation
Parent terms: is a cell differentiation; part of gliogenesis
Child terms with annotated genes: microglia differentiation (5); Schwann cell differentiation (16); glial cell fate commitment (1); glial cell development (47); astrocyte differentiation (17); oligodendrocyte differentiation (23); radial glial cell differentiation (5)
Aspect: biological process
Evidence codes: IBA biological aspect of ancestor; IEA electronic annotation

Genes annotated directly (5):
- CDH2 (cadherin 2): involved in, IEA
- DTX1 (deltex E3 ubiquitin ligase 1): involved in, IBA
- METRN (meteorin, glial cell differentiation regulator): involved in, IBA
- MMP24 (matrix metallopeptidase 24): involved in, IEA
- NFIB (nuclear factor I B): involved in, IEA

Further genes annotated to more specific terms (65):
A0A8W4FNH7, ADGRG6, AGER, APP, ARHGEF10, B4GALT5, B4GALT6, C1QA, C5AR1, CLU, CNTF, CNTN1, CNTNAP1, CSPG5, CUL4B, DLL1, EGR2, EIF2B2, EIF2B5, ERBB2, ERBB3, FA2H, FGF10, GPM6B, GPR157,
HES5, IFNG, LGI4, MAG, MAP2K1, MAPK3, MDK, METTL14, MXRA8, NDRG1, NR3C1, NRROS, NTRK2, OLIG1, OLIG2, PALS1, PI4KA, PRX, PSEN1, PTPRZ1, QKI, RAF1, RHOA, S100A9, SHH,
SIRT2, SLC8A3, SOD1, SOX10, SOX11, SOX4, SOX9, STAT3, TENM4, TGFB1, TNFRSF1A, TPPP, TREM2, VPS54, VTN
